sma-3 (Dwarfin sma-3)
Caenorhabditis elegans, GTRD 18.06

Method: at least one ChIP-seq meta-cluster of the factor in the promoter, -1000 to +100 bp from the transcription start site

Bound genes (2254):
21ur-10044 21ur-10079 21ur-10250 21ur-10433 21ur-10547 21ur-1058 21ur-10581 21ur-10649 21ur-10699 21ur-10851 21ur-10890 21ur-10927 21ur-11069 21ur-11090 21ur-1113 21ur-11151 21ur-11359 21ur-1139 21ur-11431 21ur-11432 21ur-11529 21ur-11631 21ur-11678 21ur-11680 21ur-11836
21ur-11937 21ur-12033 21ur-12080 21ur-12086 21ur-12119 21ur-12161 21ur-12279 21ur-12467 21ur-12468 21ur-12496 21ur-1261 21ur-12729 21ur-12748 21ur-12807 21ur-12952 21ur-12998 21ur-13 21ur-13256 21ur-1328 21ur-13318 21ur-13331 21ur-13371 21ur-13444 21ur-13577 21ur-13616
21ur-13751 21ur-138 21ur-13979 21ur-14023 21ur-14027 21ur-14033 21ur-14129 21ur-14207 21ur-14295 21ur-14318 21ur-14391 21ur-14492 21ur-14570 21ur-14590 21ur-14704 21ur-14718 21ur-14806 21ur-14930 21ur-14944 21ur-14981 21ur-15210 21ur-15257 21ur-15293 21ur-15409 21ur-15419
21ur-15647 21ur-1645 21ur-168 21ur-1815 21ur-192 21ur-1984 21ur-206 21ur-2177 21ur-220 21ur-2239 21ur-2298 21ur-2361 21ur-2469 21ur-2599 21ur-2635 21ur-2764 21ur-2834 21ur-3044 21ur-3150 21ur-3160 21ur-3542 21ur-356 21ur-3625 21ur-3824 21ur-3993
21ur-3995 21ur-4109 21ur-4180 21ur-4225 21ur-4427 21ur-4887 21ur-5 21ur-5026 21ur-5152 21ur-5229 21ur-5237 21ur-5375 21ur-5470 21ur-5535 21ur-573 21ur-5791 21ur-6055 21ur-6072 21ur-6138 21ur-6245 21ur-6356 21ur-6404 21ur-6465 21ur-6515 21ur-6544
21ur-6581 21ur-6681 21ur-6715 21ur-6736 21ur-6793 21ur-7143 21ur-7304 21ur-7318 21ur-7377 21ur-7402 21ur-7600 21ur-7749 21ur-7810 21ur-7860 21ur-7892 21ur-7991 21ur-8015 21ur-8090 21ur-8108 21ur-8200 21ur-8209 21ur-8401 21ur-8450 21ur-8481 21ur-8564
21ur-8587 21ur-865 21ur-8796 21ur-8844 21ur-8859 21ur-8889 21ur-8907 21ur-8976 21ur-9015 21ur-9115 21ur-926 21ur-944 21ur-9533 21ur-9650 21ur-9766 21ur-9826 21ur-9930 aakg-5 aat-3 abcf-2 abtm-1 acin-1 acl-1 acl-6 aco-2
acox-1.1 acs-19 acs-2 act-1 act-2 adm-4 adr-1 agl-1 agt-2 AH9.7 ahsa-1 ain-1 aipl-1 aka-1 akap-1 akap-17A alg-5 algn-14 algn-5 algn-6 alh-1 alh-9 allo-1 aman-2 amt-4
ani-1 anr-43 ant-1.1 apb-1 apm-1 app-1 aps-1 aqp-9 ari-1.4 arrd-21 arv-1 arx-7 asb-2 asg-2 ash-2 asna-2 atad-3 atf-4 atf-6 atf-7 atg-18 atg-9 atp-1 atp-2 atp-3
attf-2 attf-3 atx-2 B0024.11 B0041.8 B0041.9 B0205.9 B0212.t1 B0272.3 B0310.7 B0310.9 B0348.10 B0350.73 B0350.t1 B0361.11 B0361.9 B0393.10 B0393.12 B0410.3 B0412.6 B0412.7 B0432.10 B0457.2 B0464.6 B0464.9
B0491.6 B0511.17 B0546.4 baf-1 bag-1 bath-36 bath-42 bcl-7 best-14 bmy-1 bop-1 brc-1 bre-4 btf-1 C01B10.11 C01B10.3 C01B10.9 C01G10.10 C01G10.7 C01G10.9 C01G12.12 C02B4.3 C02B4.8 C02B4.t1 C02B4.t2
C02D4.10 C02D4.8 C02D4.t1 C03A3.7 C03B1.13 C04A11.t1 C04A2.16 C04E7.7 C04E7.t1 C05C10.3 C05D2.16 C05D2.17 C05G6.t1 C05H8.3 C06A1.9 C06A5.3 C06G1.11 C06G1.t1 C06G1.t2 C06G1.t3 C07A12.19 C07A9.14 C07E3.15 C07H6.2 C08E8.12
C08F8.13 C08F8.9 C08H9.15 C08H9.16 C09E7.7 C09G9.1 C09H10.11 C09H10.13 C09H10.5 C10C6.8 C11E4.8 C11E4.t1 C12C8.8 C13G3.6 C13G3.8 C14A11.9 C14B9.13 C14B9.t2 C14C10.8 C14F11.14 C15C6.3 C15H7.6 C16A3.11 C16A3.14 C16B8.t2
C16B8.t3 C16C10.4 C16D9.10 C16D9.11 C16D9.12 C16D9.13 C16D9.t2 C17C3.1 C17C3.22 C17C3.23 C17G10.14 C17H12.2 C18A11.13 C18A3.12 C18A3.14 C18B12.4 C18B12.9 C18C4.17 C18D11.3 C18E9.5 C18H7.16 C24F3.2 C24F3.7 C24G6.10 C24G6.12
C24H11.13 C24H11.2 C24H11.t1 C24H12.4 C25A1.1 C25A1.16 C25A11.2 C25F6.10 C25F6.12 C25F6.15 C25F6.23 C25F6.6 C25F6.t4 C26B2.12 C26B2.7 C26C6.12 C26D10.4 C26F1.13 C26F1.14 C26F1.3 C27C12.1 C27C12.4 C27F2.9 C29E6.12 C29F7.3
C30C11.14 C30E1.9 C32D5.11 C32D5.16 C32D5.19 C32H11.4 C33A12.19 C33A12.3 C33A12.4 C33B4.4 C33D9.3 C33G3.12 C33G3.t2 C34B7.1 C34C12.2 C34C12.8 C34D10.1 C34E10.10 C35C5.9 C36A4.12 C36B1.16 C36E6.2 C36E8.11 C37A2.8 C37C3.16
C37C3.2 C37C3.9 C37H5.15 C37H5.16 C37H5.5 C39E9.8 C40H1.7 C41C4.11 C41C4.15 C41C4.9 C42D4.13 C42D4.17 C42D8.14 C42D8.t1 C43G2.30 C43G2.t1 C44E12.1 C44H4.12 C45B11.8 C45B11.9 C45G9.11 C45G9.2 C46F11.4 C47C12.8 C47E8.4
C47G2.3 C47G2.4 C47G2.6 C48C5.t2 C48E7.1 C49A9.10 C49F8.10 C50B6.3 C50E3.5 C51F7.3 C51F7.4 C52E2.2 C52E4.14 C52E4.8 C52G5.t1 C53A5.18 C53B4.3 C53B7.8 C53C7.6 C53C7.t3 C54C6.9 C54E4.10 C54E4.5 C54G4.16 C55A6.1
C55A6.10 C56C10.15 C56G7.4 C56G7.t1 cacn-1 cah-4 cap-1 cap-2 cash-1 cav-2 cbp-1 CC8.2 ccch-3 ccdc-12 cct-1 cct-2 cct-6 cct-8 ccz-1 CD4.14 CD4.17 CD4.18 CD4.19 cdc-14 cdc-48.1
cdc-6 cdc-73 cdk-9 cdl-1 cdo-1 cebp-1 cec-1 cec-3 cec-5 ced-5 ced-9 ceh-38 cel-1 cept-1 cept-2 cert-1 cest-24 cest-5.1 cfim-1 cgh-1 chd-7 chst-1 ciao-1 cids-2 citk-1
citk-2 cku-80 clc-2 cld-1 clec-104 clec-57 clip-1 cls-2 clsp-1 clu-1 cmtr-1 cnc-2 cnc-8 cnk-1 cnp-3 coa-3 cogc-2 cogc-4 col-166 col-2 col-38 col-63 col-71 col-72 copz-1
cox-10 cox-14 cox-4 cox-5A cox-5B cox-6A cox-6B cox-6C cpf-1 cpf-2 cpi-1 cpn-3 cpr-9 cpsf-1 cpt-2 cpz-1 cpz-2 crh-1 crt-1 csb-1 csn-1 ctf-4 cts-1 cul-4 cup-14
cup-2 cwc-15 cwf-19L2 cyc-1 cyc-2.1 cye-1 cyld-1 cyn-1 cyn-10 cyn-3 cyn-4 cyn-7 cyp-13A2 cyp-13A5 czw-1 D1005.10 D1005.4 D1007.20 D1007.22 D1046.11 D1046.16 D1046.6 D1046.t1 D1053.2 D1054.18
D1086.8 D2021.5 D2021.6 D2023.1 D2023.12 D2024.4 D2030.2 D2096.14 dad-1 daf-15 daf-22 dagl-2 dap-1 dbt-1 ddp-1 ddx-15 dgat-2 dhhc-4 dhhc-7 dhs-1 dhs-25 dhs-28 dhs-8 din-1 DL2.1
DL2.2 dlc-1 dld-1 dlst-1 dnc-2 dnc-3 dnj-10 dnj-11 dnj-13 dnj-14 dnj-19 dnj-28 dnj-9 dnsn-1 dod-21 dot-1.1 dpm-3 dpy-10 dpy-23 dpy-6 dpyd-1 drr-2 dsh-2 DY3.11 DY3.12
DY3.8 dyn-1 E01B7.2 E01G4.3 E02D9.1 E02H1.1 E03E2.t1 E04F6.6 ears-2 eas-1 ech-1.2 ech-5 ecps-1 edc-4 eef-1A.1 eef-1A.2 eef-1B.1 eef-1B.2 eef-1G eef-2 eel-1 eelo-2 efl-1 egas-1 egg-5
egl-30 ego-1 ego-2 eif-2Bbeta eif-2Bgamma eif-3.B eif-3.C eif-3.E eif-3.I eif-3.J ekl-1 ekl-4 elb-1 elmd-1 elof-1 emb-1 emc-6 emr-1 enee-1 enpl-1 ent-6 enu-3.1 eor-2 epg-9 epn-1
erfa-3 erh-1 etfb-1 etr-1 exoc-7 exos-8 exos-9 F01D4.5 F01D5.12 F01D5.14 F01G4.6 F02C12.3 F02D10.11 F02D10.12 F02D10.t2 F02E9.1 F02E9.3 F02E9.5 F02H6.72 F02H6.t1 F07A11.10 F07A11.15 F07E5.5 F07H5.5 F08F3.12
F08F3.8 F08G12.3 F08G2.13 F08G2.5 F08H9.11 F09A5.3 F09B9.8 F09C8.2 F09E10.10 F09E10.14 F09E5.11 F09E5.18 F09E5.22 F09E5.3 F09E5.9 F09F7.6 F09G2.14 F09G2.2 F10C1.16 F10D7.5 F10E9.11 F10E9.4 F10E9.5 F10E9.7 F10G7.9
F11A10.9 F11C1.12 F11C1.13 F12F6.11 F12F6.13 F12F6.14 F12F6.17 F13A7.14 F13D11.13 F13D11.4 F13D11.9 F13G11.145 F13G3.10 F13H8.2 F14B4.t1 F14D12.10 F14D12.11 F14H8.8 F15B9.14 F15B9.t1 F15E6.3 F15G9.8 F15G9.t1 F15G9.t2 F16F9.11
F16F9.6 F16F9.8 F16G10.6 F17C11.15 F17C11.4 F17E5.2 F17H10.1 F18C5.13 F18C5.t1 F18E3.13 F18H3.4 F18H3.7 F19B10.1 F19B2.5 F19C6.11 F19C6.2 F19F10.11 F20D12.10 F20D12.12 F20H11.4 F21C10.10 F21C3.7 F21C3.t1 F21D5.7 F21F3.6
F22F1.6 F22F1.9 F22F1.t7 F22G12.t1 F25D1.11 F25D7.11 F25D7.8 F25D7.9 F25H2.15 F25H9.7 F26D10.23 F26E4.14 F26E4.16 F26E4.2 F26F12.11 F26F12.15 F26F12.3 F26F2.7 F26F4.14 F26G1.1 F27C1.16 F27C1.17 F27C1.2 F28A12.9 F28C10.3
F28C6.11 F28D1.13 F28H6.t5 F28H6.t6 F29A7.3 F29A7.6 F29B9.11 F29C4.9 F29D10.6 F29D10.7 F29G9.10 F30A10.9 F30H5.4 F31F7.1 F31F7.5 F31F7.6 F32A11.1 F32A5.11 F32A6.12 F32A6.t1 F32B5.9 F32D8.13 F32D8.14 F32D8.5 F32E10.10
F32G8.11 F35A5.10 F35A5.t1 F35B12.10 F35B12.12 F35B12.13 F35C11.4 F35C11.6 F35D11.4 F35F11.4 F35H8.10 F35H8.t1 F36A2.7 F36A2.9 F36D4.10 F36D4.4 F36D4.t2 F36H1.13 F36H12.14 F36H12.66 F37C4.4 F37C4.5 F38A5.2 F38B7.15 F38B7.16
F38B7.2 F38E11.10 F38E11.14 F38E11.9 F39B1.5 F39B1.t1 F39B2.14 F39D8.3 F40B5.2 F40F8.1 F41D9.t3 F42A9.11 F42D1.13 F42D1.5 F42D1.7 F42F12.14 F42F12.t1 F42G2.10 F42G2.9 F42G2.t1 F43H9.4 F43H9.5 F44A6.5 F44D12.17 F44D12.18
F44E2.8 F44E2.9 F44E5.4 F44E5.5 F44E7.13 F44E7.17 F44E7.4 F44E7.5 F44E7.9 F45D3.10 F46B6.15 F46C3.6 F46C5.10 F46F2.12 F46F2.9 F46G11.14 F46G11.19 F46G11.t1 F46G11.t2 F46H5.2 F47B10.11 F47E1.15 F47E1.9 F47F6.13 F47F6.15
F47G4.9 F47G6.t1 F48A11.4 F48C11.6 F49B2.8 F49D11.12 F49D11.13 F49D11.t1 F49D11.t2 F52C9.10 F52C9.t1 F52D10.12 F52D10.7 F52E10.7 F52E10.t5 F52H2.14 F52H2.t1 F53B3.6 F53B3.8 F53C11.4 F53E10.1 F53H4.4 F54C4.4 F54C9.12 F54C9.14
F54C9.16 F54C9.17 F54D10.5 F54D5.18 F54D5.22 F54D5.9 F54D8.6 F54D8.7 F54E7.10 F54E7.11 F54H12.9 F55A11.1 F55A11.10 F55A11.11 F55A11.13 F55A12.16 F55A12.5 F55F3.8 F55F3.t1 F55F3.t2 F55G7.1 F55H12.7 F56A8.3 F56B3.11 F56C3.t1
F56C9.10 F56F10.10 F56F3.10 F56F3.11 F56F3.t1 F56G4.6 F57A10.2 F57A8.1 F57B10.17 F57F5.7 F57F5.t1 F58A3.6 F58B3.6 F58E6.17 F58G1.11 F58G1.7 F58H1.3 F59A6.11 F59A7.8 F59B1.8 F59C12.10 F59C12.11 F59C12.9 F59C12.t3 F59C6.15
F59C6.16 F59C6.18 F59C6.19 fah-1 fahd-1 famh-136 farl-11 fat-3 fau-1 fbxa-90 fbxb-58 fbxc-29 fbxl-2 fdx-2 fib-1 fipr-17 fkb-1 fkh-7 fln-2 fmo-5 ftt-2 fubl-2 fum-1 fust-1 fzo-1
gbh-2 gcy-33 gda-1 gex-4 gfi-3 gfm-1 git-1 glam-1 gldi-8 glel-1 glit-1 gln-3 glo-4 glr-6 glrx-10 gly-5 gmps-1 gna-1 gob-1 gpa-1 gpap-1 gphr-1 gpx-5 grk-1 grld-1
grsp-3 gst-20 gst-27 gst-42 gst-7 gst-9 gstk-1 gtbp-1 gtsf-1 H06I04.11 H06I04.12 H06I04.13 H06I04.8 H06I04.9 H09I01.2 H09I01.4 H10E21.1 H14A12.8 H14E04.2 H18N23.2 H21P03.8 H35B03.2 H35N09.3 H35N09.t1 H35N09.t2
H37A05.6 H41C03.3 hach-1 hadb-1 haf-3 har-1 hat-1 hcp-6 hda-1 hel-1 hgo-1 his-24 his-3 his-31 his-32 his-37 his-4 his-5 his-6 his-61 his-62 his-67 his-68 hlh-30 hmg-6
hphd-1 hpo-9 hpr-17 hpr-9 hrpa-1 hrpk-1 hrpu-1 hrpu-2 hsp-1 hsp-110 hsp-3 hsp-6 hsp-60 hsp-90 hsr-9 hst-2 htz-1 hxk-2 hyls-1 icd-1 idhg-1 idpp-5 ifbp-1 ifet-1 iff-2
ify-1 ile-2 ima-2 imb-1 imb-3 imp-2 imp-3 ins-39 intk-1 ints-1 ints-4 ints-8 ipla-3 ipla-6 ippk-1 isy-1 jhdm-1 jmjd-1.2 jmjd-4 jtr-1 K01G5.10 K02A4.4 K02A4.9 K02A4.t1 K02A6.3
K02C4.2 K02C4.7 K02C4.8 K02D10.4 K02D7.8 K02D7.t1 K03C7.14 K04F10.7 K04G7.1 K05C4.2 K05C4.7 K05F1.6 K05G3.t1 K07A1.19 K07A1.t1 K07C10.2 K07C10.6 K07C5.11 K07C5.13 K07C5.3 K07D4.1 K07D4.2 K07E1.1 K07E1.2 K07E3.4
K07F5.21 K08B12.6 K08B5.7 K08D12.3 K08E7.11 K08E7.12 K08E7.t1 K08F11.6 K08F11.7 K08F4.14 K08F4.3 K08F9.4 K09A11.t1 K09C8.11 K09C8.t1 K09E2.3 K10C3.10 K10D2.5 K10H10.11 K10H10.14 K11C4.6 K11E4.t2 K11E4.t3 K11H12.12 K11H12.13
K11H12.8 K11H12.t1 K12H4.5 kars-1 kat-1 kbp-4 kgb-1 kin-1 klp-13 klp-18 knl-3 ksr-2 kup-1 kynu-1 larp-1 lbp-9 lec-4 lem-2 let-630 let-721 lgc-25 lgc-52 lgg-2 lig-4 lin-13
lin-14 lin-23 lin-28 lin-35 lin-38 lin-46 lin-53 lin-54 lin-59 lin-7 lin-9 linc-100 linc-103 linc-105 linc-107 linc-108 linc-127 linc-27 linc-33 linc-43 linc-44 linc-78 linc-82 linc-84 linc-91
linc-92 LLC1.120 lpd-7 lpd-9 lpr-3 lron-10 lrpr-1 lsm-1 lst-5 lst-6 lsy-13 ltd-1 M01E5.t1 M02B7.2 M02F4.12 M02F4.t1 M02F4.t2 M03C11.3 M04F3.4 M106.6 M163.11 M163.12 M163.13 M163.15 M163.19
M163.20 M163.t2 M28.13 M70.5 maa-1 madd-3 madf-11 madf-6 madf-9 malt-1 mans-1 mans-3 mars-1 math-33 mbk-1 mboa-7 mcm-10 mcm-3AP mcm-4 mcrs-1 mdh-2 mdt-19 mdt-8 meic-1 mekk-3
mel-26 mel-46 metl-1 mev-1 mex-1 mfsd-13.1 mics-1 micu-3 mif-3 mif-4 mig-5 mir-1831 mir-229 mir-253 mir-353 mir-354 mir-47 mir-4920 mir-4929 mir-4936 mir-5549 mir-5551 mir-5595 mir-64 mir-65
mir-66 mir-79 mir-8196.1 misc-1 mlcd-1 mlt-3 mma-1 mmab-1 mmad-1 mog-4 mppb-1 mpz-3 mrck-1 mre-11 mrg-1 mrpl-1 mrpl-12 mrpl-15 mrpl-17 mrpl-18 mrpl-23 mrpl-28 mrpl-37 mrpl-40 mrpl-45
mrpl-47 mrpl-49 mrpl-55 mrpl-58 mrpr-1 mrps-16 mrps-21 mrps-24 mrps-28 mrps-31 mrps-35 mrps-7 mrt-2 msp-52 mtcu-2 mut-15 myrf-1 mys-1 nac-1 nap-1 nas-10 nasp-2 nbet-1 ndab-2 ndc-80
ndk-1 ndua-7 ndua-8 ndub-8 nduc-2 nduf-11 nduf-2.2 nduf-9 ndus-8 ndx-6 nex-1 nfx-1 ngat-1 nhl-2 nhr-104 nhr-119 nhr-135 nhr-142 nhr-178 nhr-21 nhr-237 nhr-25 nhr-34 nhr-35 nhr-43
nhr-47 nhr-57 nhr-58 nhr-68 nhr-79 nhr-80 nhr-97 nhx-1 nipi-3 nlp-31 nlp-34 nmad-1 nol-10 nol-56 nol-58 nola-3 nosr-1 npp-12 npp-13 npp-14 npp-18 npp-3 npp-6 npp-8 nra-2
nrde-2 nrde-4 nsf-1 nspc-17 nspe-8 ntl-11 ntl-2.1 nuo-1 nurf-1 oac-14 oac-46 oatr-1 ogdh-2 otub-2 pabp-2 pafo-1 pah-1 pak-2 panl-3 paqr-1 par-2 pas-3 pas-4 pash-1 pbrm-1
pbs-1 pbs-3 pck-2 pcmd-1 pcn-1 pcp-1 pcrg-1 pde-12 pde-6 pdhk-2 pdi-2 pdi-3 pdi-6 pdtf-1 peb-1 penr-1 pfd-1 pfd-5 pfd-6 pfs-2 pgph-3 phaf-1 phb-2 phf-14 phip-1
phka-1 phm-2 picd-1 pifk-1A pigm-1 piit-1 pinn-1 pir-2 pix-1 pkc-3 pkd-2 pkhm-2 plrg-1 pms-2 pmt-1 pmt-2 pod-2 pola-1 pold-1 polh-1 ppcd-1 ppgn-1 pph-4.1 ppk-3 ppm-1.A
ppm-1.G ppm-2 pptr-2 pqbp-1.1 pqbp-1.2 pqn-21 pqn-42 pqn-51 pqn-70 pqn-87 praf-3 prel-3 prp-19 prp-40 prp-8 prpf-4 psf-2 ptr-13 ptr-6 puf-9 pyk-2 R01B10.7 R01E6.19 R03E1.t1 R03E1.t2
R03E9.6 R03E9.7 R03E9.8 R03G8.4 R04A9.t1 R04B5.5 R04D3.t2 R04D3.t3 R04E5.13 R04E5.14 R04E5.t2 R04E5.t3 R04F11.2 R04F11.5 R05G6.5 R05H5.3 R06A10.4 R06C1.4 R07E3.4 R07E5.16 R07E5.7 R107.5 R10E11.10 R10E4.1 R11E3.1
R12B2.7 R12C12.13 R12C12.6 R12C12.8 R12E2.13 R12E2.18 R13A5.16 R13A5.7 R144.16 R151.11 R151.12 R160.11 R166.2 R186.3 R186.8 R31.7 rab-14 rab-18 rab-7 rabr-1 rad-54.L rad-54.L2 rae-1 ragc-1 ran-5
rbbp-5 rbc-2 rbd-1 rbg-2 rbg-3 rbm-25 rbm-28 rbm-3.1 rbm-3.2 rbm-39 rbr-2 rcor-1 rde-2 rde-4 rfc-4 rfp-1 rheb-1 rhy-1 rib-2 rict-1 ril-1 riok-2 rme-4 rncs-1 rnf-1
rnf-121 rnh-2 rol-3 rom-4 romo-1 rpa-2 rpac-19 rpb-11 rpb-3 rpl-10a rpl-11.2 rpl-12 rpl-13 rpl-14 rpl-15 rpl-18 rpl-18A rpl-22 rpl-23A.2 rpl-24 rpl-26 rpl-28 rpl-29 rpl-3 rpl-31
rpl-32 rpl-35 rpl-35A rpl-36 rpl-36A rpl-37A rpl-38 rpl-39 rpl-4 rpl-41.2 rpl-5 rpl-6 rpl-7A rpl-9 rpn-11 rpn-3 rpn-5 rpoa-1 rpr-1 rps-10 rps-12 rps-13 rps-14 rps-15 rps-15A
rps-17 rps-19 rps-20 rps-21 rps-23 rps-24 rps-26 rps-27 rps-27A rps-28 rps-29 rps-3 rps-3A rps-4 rps-9 rpsa-1 rpt-2 rsd-3 rsl-24D1 rsp-1 rsp-2 rsp-3 rsp-5 rsp-6 rsp-7
rsr-1 rtw-6 ruvb-1 ruvb-2 sac-2 san-1 sar-1 sas-4 sas-5 scc-1 scc-2 scd-1 sco-1 scpl-3 scpr-1 scyl-1 sdc-2 sdha-1 sds-22 sec-24.1 sec-3 sec-61.B sec-61.G seip-1 sel-10
serp-1.1 set-16 set-2 set-21 set-26 set-4 sftb-1 simr-1 sip-1 sir-2.1 sir-2.2 ska-1 ska-3 slc-25A42 slc-36.5 slrp-1 sls-2.1 sls-2.12 sls-2.13 sls-2.14 sls-2.15 sls-2.16 sls-2.17 sls-2.2 sls-2.3
sls-2.4 sls-2.5 sls-2.6 sls-2.8 sls-2.9 sluh-7 sly-1 sma-10 sma-2 sma-6 smc-5 smo-1 smr-1 smrd-1 sms-2 smu-2 smy-2 smy-4 sna-3 snb-1 snpc-3.4 snr-1 snr-3 snr-4 snrp-3
snrp-40.1 snt-2 snu-13 snu-23 snx-1 snx-13 snx-3 soc-3 sod-4 somi-1 sop-2 sop-3 sor-3 sorf-1 spas-1 spat-2 spc-1 spcs-2 spcs-3 spd-1 spd-5 spe-46 spe-48 spgt-1 sph-1
spig-12 spig-16 spig-18 spin-4 spk-1 spot-1 sqd-1 sqv-3 srdf-3 srdh-1 srh-16 srh-17 srh-2 srh-76 sri-5 srlf-34 srlf-7 srpa-68 srpr-1.1 srpr-1.2 srpr-2.2 srz-97 ssb-1 ssup-72 sta-2
sti-1 str-176 sucl-1 suco-1 sup-17 sup-35 sup-39 sup-6 supr-1 sur-2 sws-1 swsn-3 syf-2 sym-4 syx-5 szy-20 T01B10.13 T01B4.4 T01B4.8 T01B4.t4 T02E1.9 T03F7.14 T03F7.7 T03F7.8 T03G6.5
T03G6.6 T03G6.t1 T04A8.17 T04C10.7 T04C10.8 T04C10.9 T04C12.18 T04C12.24 T04C12.27 T04C12.29 T04C12.8 T06E8.2 T06E8.3 T07A9.12 T07E3.4 T07F10.3 T07H6.t1 T08A9.15 T08A9.t1 T08B2.13 T08B2.t1 T08B6.64 T08G5.18 T08G5.3 T09A5.15
T09F3.4 T10B10.14 T10B10.t1 T10B10.t2 T10B5.3 T10B9.11 T10B9.12 T13C5.6 T14B4.14 T14B4.15 T14B4.3 T14F9.16 T14F9.19 T14F9.20 T14G8.3 T18D3.t1 T19C3.11 T19C4.11 T19C4.16 T19H5.4 T20D4.13 T20F10.2 T21B4.18 T21B4.19 T21B4.t1
T22C1.1 T22C1.11 T22C1.12 T22C1.17 T23F11.10 T23F6.3 T23H2.3 T23H4.t1 T24B8.22 T24D3.2 T25C12.8 T26A5.10 T26A8.6 T26C11.t1 T26G10.1 T27A1.1 T27A3.12 T27A3.9 T27A8.8 T27D12.10 T27D12.8 T27E9.2 T28B11.12 T28B11.13 T28B11.22
T28B8.1 T28C12.10 T28C6.8 T28F2.1 T28F2.t1 T28F4.1 taf-10 taf-11.3 tag-123 tag-124 tag-266 tag-267 tag-280 tag-281 tag-322 tag-325 tag-340 tag-342 tag-353 tag-52 tag-65 tag-72 tasp-1 tatn-1 tba-2
tbb-1 tbc-14 tbc-6 tbcd-1 tbg-1 tdo-2 teg-1 tftc-1 thoc-5 thoc-7 thum-1 tif-1A tim-1 timm-23 tin-13 tir-1 tlp-1 tmem-107 tmem-39 tofu-1 tomm-20 top-2 tos-1 tpa-1 tpp-2
tra-4 tram-1 trap-1 trap-2 trap-3 tre-1 trm-2A trpp-9 try-3 tsn-1 tsr-2 ttc-36 ttc-37 ttc-4 ttc-7 ttr-59 tts-1 tub-2 tufm-2 txt-5 tyr-1 tyr-3 uba-2 ubc-12 ubc-3
ubc-6 ubc-7 ubh-4 ubl-5 ubql-1 ubr-4 ubxn-2 ucr-1 ucr-2.1 ucr-2.2 ufd-2 ufd-3 uggt-1 uggt-2 ugt-11 ugt-13 ugt-20 ugt-49 ugt-58 ugt-64 ugt-9 ugtp-1 umps-1 unc-108 unc-16
unc-23 unc-85 uncp-18 urm-1 use-1 usp-39 usp-4 usp-48 usp28 utp-20 vab-10 vab-19 VB0395L.1 vbh-1 VC5.2 vdac-1 VF15C11L.1 VF15C11L.2 vha-1 vha-16 vha-8 vha-9 vig-1 vps-25 vps-32.1
vps-4 vps-51 vps-60 vps-72 W01A11.7 W01C8.13 W01C8.5 W01D2.3 W01D2.7 W01D2.9 W01G7.4 W01H2.11 W02F12.11 W02F12.4 W02H5.11 W02H5.17 W02H5.2 W03C9.5 W03C9.9 W03F8.4 W03F9.1 W03H9.2 W04C9.4 W04D2.14 W04D2.4
W04D2.7 W05B2.8 W06B11.7 W06B11.9 W06H8.16 W06H8.5 W07E11.1 W07E11.7 W08E12.7 W08G11.6 W09B6.4 W09C5.12 W09C5.9 W09D6.10 W09D6.t1 W09D6.t2 W09G10.t1 W10G11.23 wapl-1 WBGene00021803 WBGene00195249 wbp-4 wdr-46 wdr-5.3 wee-1.3
wht-3 wip-1 wrb-1 wrm-1 wrt-3 wshc-2 wshc-4 wts-1 wve-1 xbp-1 xnd-1 Y104H12A.t1 Y106G6D.8 Y106G6H.16 Y111B2A.25 Y119D3B.12 Y17G7B.25 Y17G9B.5 Y18D10A.3 Y18D10A.4 Y22D7AL.10 Y23H5B.10 Y23H5B.7 Y24D9A.10 Y24D9A.9
Y24F12A.1 Y25C1A.8 Y25C1A.t1 Y25C1A.t2 Y32B12B.4 Y34D9A.3 Y37B11A.3 Y37E3.20 Y37E3.29 Y38A10A.10 Y38A10A.8 Y38C1AA.1 Y38E10A.22 Y38E10A.24 Y38E10A.30 Y38E10A.33 Y38E10A.t1 Y38F2AR.14 Y38F2AR.16 Y39A1A.21 Y39A1A.22 Y39A1A.28 Y39B6A.43 Y39B6A.5 Y39E4B.6
Y39G10AR.24 Y39G10AR.26 Y39G8B.2 Y40C5A.16 Y40C5A.17 Y40C7B.4 Y41C4A.11 Y41C4A.23 Y41C4A.9 Y41D4A.4 Y41D4A.6 Y41D4B.4 Y41E3.459 Y41G9A.10 Y41G9A.5 Y43B11AR.7 Y43F8B.2 Y43F8C.22 Y46E12BL.2 Y47D3A.1 Y47H9C.8 Y48A6B.3 Y48A6C.4 Y48B6A.21 Y48G8AL.19
Y49F6B.2 Y49F6B.8 Y4C6B.t2 Y50D4A.4 Y51A2D.13 Y51H7C.7 Y52B11A.19 Y53C12B.7 Y53F4B.11 Y53F4B.47 Y53F4B.48 Y53F4B.9 Y53G8AM.8 Y54E10A.10 Y54E10A.28 Y54E10A.6 Y54G11A.17 Y54G11A.2 Y54G11A.7 Y55F3AR.2 Y55F3BR.17 Y55F3BR.9 Y56A3A.33 Y57A10A.38 Y57G11C.1136
Y57G11C.3 Y59A8B.24 Y59E1B.5 Y59E1B.t2 Y59E9AL.36 Y62F5A.12 Y66D12A.28 Y66D12A.29 Y66D12A.t1 Y67A10A.14 Y69A2AR.18 Y69A2AR.39 Y69E1A.15 Y71D11A.7 Y71F9AL.19 Y71F9AL.21 Y71F9AL.9 Y71G12B.35 Y71H2AM.20 Y71H2AM.3 Y73B6BL.29 Y73E7A.1 Y73F8A.1160 Y73F8A.1162 Y73F8A.t1
Y74C9A.6 Y75B12B.11 Y75B12B.12 Y75B12B.16 Y75B8A.23 Y75B8A.31 Y77E11A.7 Y79H2A.13 Y7A9D.66 Y7A9D.t3 Y82E9BR.27 Y82E9BR.3 Y82E9BR.30 Y87G2A.1 Y87G2A.18 Y92H12BR.2 Y92H12BR.3 Y94H6A.3 Y95B8A.6 Y97E10C.t1 Y9C9A.111 ZC190.14 ZC21.10 ZC328.5 ZC506.1
ZC513.15 ZC513.7 zfp-1 zfp-3 zip-11 zip-2 zip-4 zipt-1 zipt-11 zipt-9 ZK1067.10 ZK1067.t1 ZK1127.6 ZK1290.14 ZK1290.22 ZK1290.5 ZK1307.1 ZK1321.4 ZK154.t5 ZK20.10 ZK265.11 ZK418.5 ZK484.10 ZK484.6 ZK484.9
ZK563.8 ZK563.t1 ZK593.13 ZK593.14 ZK596.2 ZK6.8 ZK622.4 ZK622.8 ZK622.t1 ZK643.9 ZK673.2 ZK688.10 ZK688.5 ZK822.t1 ZK829.13 ZK829.7 ZK858.6 ZK899.10 ZK899.9 ZK899.t1 ZK909.3 ZK970.10 ZK973.1 ZK973.11 ZK994.7
ZK994.t2 ztf-7 zwl-1 zyg-11
